# decreased pro-B cell number

Organism: Mus musculus
Source: Mouse Genome Informatics, Mammalian Phenotype annotations of single-gene genotypes

reduced number of the progenitor cells of the B cell lineage, with some lineage specific activity such as early stages of recombination of B cell receptor genes, but are not yet fully committed to the B cell lineage until the expression of PAX5 occurs

Genes whose perturbation gives this phenotype (39):
- Gon4l (gon-4 like): Gon4l<justy>/Gon4l<justy> PMID:20530203
- Htra2 (HtrA serine peptidase 2): Htra2<mnd2>/Htra2<mnd2> PMID:18288109
- Kat6a (K(lysine) acetyltransferase 6A): Kat6a<tm1.1Glac>/Kat6a<tm1.1Glac> PMID:19264921
- Inpp5d (inositol polyphosphate-5-phosphatase D): Inpp5d<tm1Rkh>/Inpp5d<tm1Rkh> PMID:15831701
- Ifnb1 (interferon beta 1, fibroblast): Ifnb1<tm1Acgp>/Ifnb1<tm1Acgp> PMID:14597717
- Polg (polymerase (DNA directed), gamma): Polg<tm1Prol>/Polg<tm1Prol> PMID:19734452
- Nlk (nemo like kinase): Nlk<tm1Tbo>/Nlk<tm1Tbo> PMID:11745377
- Lyl1 (lymphoblastomic leukemia 1): Lyl1<tm1Fsky>/Lyl1<tm1Fsky> PMID:16514064
- Kmt2e (lysine (K)-specific methyltransferase 2E): Kmt2e<tm1.1Hjf>/Kmt2e<tm1.1Hjf> PMID:18952892
- Ebf1 (early B cell factor 1): Ebf1<tm1Rug>/Ebf1<tm1Rug> PMID:7542362
- Tcf4 (transcription factor 4): Tcf4<tm1Zhu>/Tcf4<tm1Zhu> PMID:8649400
- Pik3r1 (phosphoinositide-3-kinase regulatory subunit 1): Pik3r1<tm1Tka>/Pik3r1<tm1Tka> PMID:9888854
- Serpini2 (serine (or cysteine) peptidase inhibitor, clade I, member 2): Serpini2<pq>/Serpini2<pq> PMID:16184191
- Tcf12 (transcription factor 12): Tcf12<tm1Zhu>/Tcf12<tm1Zhu> PMID:8649400; Tcf12<tm2Zhu>/Tcf12<tm2Zhu> PMID:10958665
- Sh3bp2 (SH3-domain binding protein 2): Sh3bp2<tm1Rtpl>/Sh3bp2<tm1Rtpl> PMID:17283041
- Ets1 (Ets proto-oncogene 1, transcription factor): Ets1<tm1Fwa>/Ets1<tm1Fwa> PMID:15384043
- Cxcl12 (C-X-C motif chemokine ligand 12): Cxcl12<tm1Tng>/Cxcl12<tm1Tng> PMID:8757135; Cxcl12<tm3.1(HBEGF/EGFP)Tng>/Cxcl12<+> PMID:20850355
- Ccr9 (C-C motif chemokine receptor 9): Ccr9<tm1.1Mal>/Ccr9<tm1.1Mal> PMID:11675330
- Flt3l (FMS-like tyrosine kinase 3 ligand): Flt3l<tm1Imx>/Flt3l<tm1Imx> PMID:10828034
- Cxcr4 (C-X-C motif chemokine receptor 4): Cxcr4<tm1Qma>/Cxcr4<tm1Qma> PMID:9689100; Cxcr4<tm3.1Yzo>/Cxcr4<tm3.1Yzo> PMID:21124917
- Il6 (interleukin 6): Il6<tm1Kopf>/Il6<tm1Kopf> PMID:15831701
- Mirc1: Mirc1<tm1.1Aven>/Mirc1<tm1.1Aven> PMID:26029871; Mirc1<tm3.1Aven>/Mirc1<tm3.1Aven> PMID:26029871
- Rnf8 (ring finger protein 8): Rnf8<Gt(RRR260)Byg>/Rnf8<Gt(RRR260)Byg> PMID:20385750; Rnf8<Gt(AS0574)Wtsi>/Rnf8<Gt(AS0574)Wtsi> PMID:20385750
- Atp11c (ATPase, class VI, type 11C): Atp11c<ambr>/Y PMID:21423173
- Spi1 (Spi-1 proto-oncogene): Spi1<tm1.3Dgt>/Spi1<tm1.3Dgt> PMID:16311598
- Zbtb7a (zinc finger and BTB domain containing 7a): Zbtb7a<tm1Ppp>/Zbtb7a<tm1Ppp> PMID:17495164
- Abl1 (Abl proto-oncogene 1, non-receptor tyrosine kinase): Abl1<m1>/Abl1<m1> PMID:2065353; Abl1<m1>/Abl1<m1> PMID:7671324; Abl1<m1>/Abl1<m1> PMID:19299624
- Hax1 (HCLS1 associated X-1): Hax1<tm1.1Gach>/Hax1<tm1.1Gach> PMID:20865787
- Bad (BCL2-associated agonist of cell death): Bad<tm1Meg>/Bad<tm1Meg> PMID:12431371
- Twsg1 (twisted gastrulation BMP signaling modulator 1): Twsg1<tm1Nosa>/Twsg1<tm1Nosa> PMID:12665593
- Rad50 (RAD50 double strand break repair protein): Rad50<tm2Jpt>/Rad50<tm2Jpt> PMID:16357220
- Tcf3 (transcription factor 3): Tcf3<tm2Zhu>/Tcf3<tm2Zhu> PMID:9584174; Tcf3<tm1Wein>/Tcf3<tm3Zhu> PMID:9584174; Tcf3<tm4.1Cmu>/Tcf3<tm4.1Cmu> PMID:19752184
- Arid5b (AT-rich interaction domain 5B): Arid5b<tm1Pjh>/Arid5b<tm1Pjh> PMID:11483573
- Fzd9 (frizzled class receptor 9): Fzd9<tm1Uta>/Fzd9<tm1Uta> PMID:15572594
- Wbp1l (WW domain binding protein 1 like): Wbp1l<tm2a(EUCOMM)Hmgu>/Wbp1l<tm2a(EUCOMM)Hmgu> PMID:31845480
- Arid3a (AT-rich interaction domain 3A): Arid3a<tm1Pwt>/Arid3a<tm1Pwt> PMID:21199920
- Sox4 (SRY (sex determining region Y)-box 4): Sox4<tm1Cle>/Sox4<tm1Cle> PMID:8614465; Sox4<tm2Cle>/Sox4<tm2Cle> PMID:8614465
- Tet2 (tet methylcytosine dioxygenase 2): Tet2<Gt(AN0709)Wtsi>/Tet2<Gt(AN0709)Wtsi> PMID:21723201
- Flt3 (FMS-like tyrosine kinase 3): Flt3<tm1Irl>/Flt3<tm1Irl> PMID:7621074

Further genes annotated to more specific terms (8):
- Cxcr2 (C-X-C motif chemokine receptor 2)
- Igh (immunoglobulin heavy chain complex)
- Ikzf1 (IKAROS family zinc finger 1)
- Pax5 (paired box 5)
- Rag1 (recombination activating 1)
- Runx1 (runt related transcription factor 1)
- Syk (spleen tyrosine kinase)
- Tle4 (transducin-like enhancer of split 4)

Identifier: MP:0008208
Synonyms: decreased number of pro-B cells; decreased pro-B lymphocyte cell number; reduced pro-B cell number
Parent terms: is a abnormal pro-B cell morphology
Child terms with annotated genes: absent pro-B cells (2); decreased pre-pro B cell number (4); decreased late pro-B cell number (4)
